# histone H3K9me2/3 reader activity

Organism: Saccharomyces cerevisiae S288C
Source: Gene Ontology annotations
Aspect: molecular function
Evidence codes: IDA direct assay

A histone reader that recognizes a histone H3 trimethylated at lysine 9. In some organisms, there is only H3K9me2, not H3K9me3, but this modification is recognized by homologous readers.

Genes annotated directly (1):
- SET3 (histone-binding protein SET3): enables, IDA PMID:27697561

Identifier: GO:0062072
Parent terms: is a histone H3 reader activity
